Organism: Homo sapiens
Source: Enrichr library Jensen DISEASES Experimental 2025
Set type: genes associated with a disease
Resource: http://diseases.jensenlab.org/

Genes (48):
HLA-DRB1, DAPK1, IFNL3, CDK14, HLA-B, NWD1, CROT, IFNL2, CLDN17, IFNL1, HLA-DQB2, TRIM26, TMEM38A, SMIM7, TLL1, TRIM40, NPFFR2, GRIK1, ABCB1, HLA-DQA2, PAK4, STAT1, SYCN, SAMM50, TRIM31,
PNPLA3, PNPLA5, TRIM15, SULT4A1, HLA-A, GMFG, PARVB, RNF39, KIF1B, EPHB1, TRIM10, ABCB4, NCCRP1, GC, STAT4, SAMD4B, MICB, SIN3B, ADAMTS3, PGD, HLA-DQA1, PPP1R11, LRFN1

Set: HEPATOBILIARY SYSTEM CANCER
